# RAG1 (recombination activating 1)

Organism: Homo sapiens
Source: ChEA3 tissue library, urinary
Content: genes co-expressed with the factor in samples of this tissue

Co-expressed genes (300):
ALAS2 DNTT HBZ IGLL1 HBBP1 PHOSPHO1 HBM KIR3DS1 CD7 TMCC2 KIR2DL3 EPB42 RAG2 CD79B NFE2 AHSP IFIT1B HBE1 VPREB1 HBB TRBV21-1 HBA1 MYL4 TCL1A S1PR4
TRDV2 HBG1 SNCA CSH1 TRAV1-1 PTCRA C11orf21 KLF1 TSPAN32 ZAP70 RBM38 ICOS TRAV2 KIR2DS5 SPTA1 TRAV3 VPREB3 CCR7 HEMGN GATA1 HBA2 IGLV3-6 RHAG LYL1 TRBV18
AOX2P HBQ1 CDKN2D HBG2 DCAF12 TRBV6-5 ZNF736P8Y GYPB CORO1A TRIM58 RHCE TBC1D10C TRBV9 OR2W3 TRBV4-2 KIR2DL1 CD5 PLD4 ATP2A3 RUNDC3A RUBCNL TRAV15 R3HDM4 TRAV21 TRBV7-4
AC008984.6 TRAV8-6 TRAV13-1 TRAV10 CSH2 SLC20A1P1 AC104389.1 PRSS57 SEPTIN1 TRBV24-1 TRGV9 TRBV7-3 TRAV26-1 MIMS2 RASAL3 LCN6 IL21R RASGRP2 CD79A GPA33 DTX1 RTP5 GYPA CTD-3214H19.16 CARMIL2
CCR12P CD19 OR10Z1 TRAV41 KEL KIR2DS1 BLACE TRBV2 LTA GPR132 PTPRCAP OR2L2 KCNK17 ANK1 SLC25A37 TMIGD2 TRAV17 RP11-216L13.16 OR10AH1P GZMB TRBV23-1 KIR2DS4 TRIM10 TRBV5-6 PRG2
TRBV5-1 GZMM ARHGEF1 GH1 IRF4 HMGB3P12 TRBV19 SLC4A1 SH2D4B FKBP8 KRT72 ARHGAP9 TRBV29-1 FECH GYPC SLC25A39 ADIPOR1 ARHGAP45 TSPO2 RP11-219H23.2 MS4A3 RPL35AP15 CCDC88B TCF7 TMC8
TRBV12-5 CD3E RUNX3 IGKV1-37 SOFU1 ICAM3 NIBAN3 NCOA4 FMNL1 RCSD1 SH2D1A CYTH1 PARVG ARRDC2 LILRA4 DBH PAX5 CTD-2545M3.6 LIMD2 BPGM TRBV12-3 TRBV10-3 NFKBID TRAV23DV6 NCR3
VN1R104P SELPLG AC016908.1 P2RY8 PVRIG CHGA RP11-707O23.5 RP11-272J7.6 SIPA1 BCL2L11 TAMALIN TRBV6-6 BIN2 SELL TRH CBFA2T3 MKRN1 PIK3CD XK TRBV4-1 LTB CARTPT VAV1 LSP1 FGFBP2
FAM8A2P RP11-330H6.5 ARID5A PTPN7 SIAH2 MPP1 TTC7A JAK3 FOXP3 TUBB1 GUCY2D NATD1 MYB JOSD1 IRF8 TRBV6-8 ASH2LP1 SLA2 PIK3R5 AC109344.1 RASSF5 TNFRSF25 SLFN14 PDCD4 HMBS
ACAP1 NRROS BLVRB INPP5D ADCY7 CREM IRF7 DMTN MAP4K2 AKNA ADGRE5 KIR2DP1 TRAV19 SARAF PIK3IP1 DOK2 CTB-133G6.1 TENT5C FAM166AP5 IL16 IGLV4-3 ARHGAP4 OR7E18P LCN10 RP11-259G18.3
YPEL5 AC008984.7 GPR25 NCF1B LILRP2 RGCC RSL24D1P1 NKG7 FCMR SPTB MKNK2 FBXO7 TNFAIP3 TRAV8-1 TTC24 PCDHB6 LILRP1 SH2D2A CD38 EIF1P2 CD247 SPIB LEF1 DEF6 BLK
TREML3P KLF13 CHGB PIM1 IL2RB AC023128.2 BTK STRADB OSBP2 BACH2 PRDX2P4 RP11-25C15.1 XPO7 SSTR3 KDM6B CLC RAD23BP3 IL27RA BCL2L1 NEFLP1 ITGB7 CLEC4C RPS27P20 KYNUP2 TRBV28
